oxalate transport
Gallus gallus, Gene Ontology annotations

The directed movement of oxalate into, out of or within a cell, or between cells, by means of some agent such as a transporter or pore. Oxalate, or ethanedioic acid, occurs in many plants and is highly toxic to animals.

Identifier: GO:0019532
Synonyms: ethanedioate transport; ethanedioic acid transport; oxalic acid transport
Parent terms: is a dicarboxylic acid transport
Aspect: biological process
Evidence codes: IBA biological aspect of ancestor; IEA electronic annotation

Genes annotated directly (1):
- SLC26A5 (solute carrier family 26 member 5): involved in, IBA; IEA

Genes annotated directly: involved in, IEA (9):
SLC26A2, SLC26A3, SLC26A9, SLC26A4, SLC26A1, SLC26A8, SLC26A6, LOC100859549, SLC26A7
